# proliferative nephritis unspecified

Organism: Homo sapiens
Source: DisGeNET, all sources
Class: Disease or Syndrome

Score below 0.1, mostly text-mined (14):
IGAN1, ACAN, ALB, CR1, ACE, F3, GATA3, RPS6, THY1, PADI4, IL22, FOXP3, LIMA1, NLRP3

UMLS: C0403367
